# B cell, Central nervous system

Organism: Mus musculus
Source: CellMarker 2.0
Tissue: Central nervous system
Condition: normal

Marker genes (1):
- Cd79a (CD79A antigen (immunoglobulin-associated alpha)): experiment (PMID 35051311)

Cell Ontology: CL:0000236
Papers: A spatial and cellular distribution of rabies virus infection in the mouse brain revealed by fMOST and single-cell RNA sequencing. Clinical and translational medicine 2022 (PMID 35051311)
